# PD243203

Organism: Homo sapiens
Source: Probes & Drugs

Targets (4):
- PLK1 (polo like kinase 1): biochemical pActivity 5.71; cellular pActivity 5.71
- APOBEC3G (apolipoprotein B mRNA editing enzyme catalytic subunit 3G): biochemical pActivity 5.83
- RORC (RAR related orphan receptor C): biochemical pActivity 4.9
- FFP: biochemical pActivity 4.25
